Organism: Xenopus laevis
Source: Alliance of Genome Resources disease annotations
Evidence codes: IEA electronic annotation

Associated genes (2):
- camk2g.S (calcium/calmodulin dependent protein kinase (CaM kinase) II gamma S homeolog): implicated via orthology, IEA based on CAMK2G (Hsa)
- camk2g.L (calcium/calmodulin dependent protein kinase (CaM kinase) II gamma L homeolog): implicated via orthology, IEA based on CAMK2G (Hsa)

Disease: autosomal dominant intellectual developmental disorder 59
An autosomal dominant intellectual developmental disorder that has material basis in heterozygous mutation in the CAMK2G gene on chromosome 10q22.
Identifier: DOID:0061033
Synonyms: autosomal dominant mental retardation 59; intellectual developmental disorder 59; MRD59
Parent terms: is a autosomal dominant intellectual developmental disorder
